Organism: Mus musculus
Source: Mouse Genome Informatics, Mammalian Phenotype annotations of single-gene genotypes

Genes whose perturbation gives this phenotype (2):
- Megf8 (multiple EGF-like-domains 8): Megf8<hlb611>/Megf8<hlb611> PMID:18043505
- Pitx2 (paired-like homeodomain transcription factor 2): Pitx2<tm1Jfm>/Pitx2<tm1Jfm> PMID:11493526

Phenotype: absent coronary sinus
absence of the short trunk that recieves most of the cardiac veins carrying the blood from the myocardium and delivers it to the right atrium
Identifier: MP:0010437
Synonyms: absent sinus coronarius
Parent terms: is a abnormal coronary sinus morphology
